# Myeloid cell:Peripheral Blood

Organism: Homo sapiens
Source: Enrichr library CellMarker Augmented 2021
Set type: marker genes of a cell type
Resource: http://biocc.hrbmu.edu.cn/CellMarker/

Genes (11):
ITGAX, IL3RA, PTPRC, FUT4, CEACAM8, CASK, FCGR3A, ITGAM, FCGR3B, CD33, CD14
